Set: MP:0004098 abnormal cerebellar granule cell morphology
Species: Mus musculus
Database: Enrichr library MGI Mammalian Phenotype 2017
Set type: genes associated with a phenotype

Genes (18):
- Aifm1 (apoptosis-inducing factor, mitochondrion-associated 1)
- Lgi1 (leucine-rich repeat LGI family, member 1)
- Kcnj6 (potassium inwardly-rectifying channel, subfamily J, member 6)
- Rora (RAR-related orphan receptor alpha)
- Pdyn (prodynorphin)
- Atm (ataxia telangiectasia mutated)
- Plxnb2 (plexin B2)
- Cntn1 (contactin 1)
- Gm2a (GM2 ganglioside activator protein)
- Nfia (nuclear factor I/A)
- Cstb (cystatin B)
- Usp14 (ubiquitin specific peptidase 14)
- Atp2b2 (ATPase, Ca++ transporting, plasma membrane 2)
- Astn1 (astrotactin 1)
- Sorcs2 (sortilin-related VPS10 domain containing receptor 2)
- Nfib (nuclear factor I/B)
- Afg3l2 (AFG3-like AAA ATPase 2)
- Nr1d1 (nuclear receptor subfamily 1, group D, member 1)
